Organism: Saccharomyces cerevisiae
Source: YeastEnrichr library KEGG 2019
Set type: genes taking part in a curated pathway

Genes (126):
APC1, APC11, APC2, APC4, APC5, APC9, BFA1, BRN1, BUB1, BUB2, BUB3, CAK1, CDC14, CDC15, CDC16, CDC20, CDC23, CDC26, CDC27, CDC28, CDC4, CDC45, CDC5, CDC53, CDC55,
CDC6, CDC7, CDH1, CHK1, CKS1, CLB1, CLB2, CLB3, CLB4, CLB5, CLB6, CLN1, CLN2, CLN3, CYC8, DAM1, DBF2, DBF20, DBF4, DDC1, DOC1, DUN1, ESP1, FAR1, FOB1,
FUS3, GIN4, GRR1, HRT1, HSL1, HSL7, IRR1, KCC4, LCD1, LTE1, MAD1, MAD2, MAD3, MBP1, MCD1, MCM1, MCM2, MCM3, MCM4, MCM5, MCM6, MCM7, MEC1, MEC3, MET30,
MIH1, MOB1, MPS1, MRC1, NET1, ORC1, ORC2, ORC3, ORC4, ORC5, ORC6, PCL1, PCL2, PDS1, PHO2, PHO4, PHO5, PHO80, PHO81, PHO85, PPH21, PPH22, RAD17, RAD24, RAD53,
RAD9, RFX1, SCC2, SCC4, SIC1, SKP1, SLK19, SMC1, SMC2, SMC3, SMC4, SPO12, SWE1, SWI4, SWI5, SWI6, SWM1, TAH11, TEM1, TPD3, TUP1, WHI5, YCG1, YCS4, YHP1,
YOX1

Set: Cell cycle
